# negative regulation of T cell anergy (GO:0002668)

Organism: Mus musculus
Source: miEAA, GO Annotations indirect mature

microRNAs (1):
mmu-miR-134-5p
